Organism: Schizosaccharomyces pombe
Source: Gene Ontology annotations
Aspect: cellular component
Evidence codes: IBA biological aspect of ancestor; ISO sequence orthology

Genes annotated directly (2):
- arg4: part of, ISO
- arg5: part of, IBA

GO term: carbamoyl-phosphate synthase complex
A protein complex that catalyzes the formation of carbamoyl phosphate; comprises a small subunit that binds and cleaves glutamine, and a large subunit that accepts the ammonia group cleaved from glutamine, binds all of the remaining substrates and effectors, and carries out all of the other catalytic events.
Identifier: GO:0005951
Synonyms: carbamoyl phosphate synthase complex
Parent terms: is a catalytic complex; part of cytoplasm
